ST6GALNAC3 (Homo sapiens): relations recorded in MSigDB transcription factor motif sets

ST6GALNAC3 has its expression controlled by SP1; ZEB1.